Organism: Homo sapiens
Source: Harmonizome dataset DisGeNET Gene-Disease Associations
Set type: disease
Association: gene-disease associations curated from genetic association studies
Measurement: genetic association by data aggregation from genome-wide association and other genetic association studies

Genes (96):
NR1I2, IL17A, CXCL9, CAP1, PTGS1, MASP2, CHI3L1, UROD, MAPK3, CCL22, NLRP3, S1PR2, SERPINE1, PLG, TREM1, AIMP2, PROCR, CEBPD, IL22RA2, MLKL, CXCL8, CCL5, MAPK1, STS, C3,
LCN2, GRAP2, LEP, RNF19A, CDKN3, IFNG, ANGPTL4, ITGAM, CCL2, PEBP1, PGLYRP3, ANGPT2, GABPA, NLRC4, SELPLG, TFF2, ACTB, IL1A, PPBP, ARTN, TRIP10, IL6, ITLN1, POTEF, IRGM,
CRP, TFPI, CASP1, MYDGF, IL17RA, LNPEP, CCL17, LEPR, TLR3, CALCA, PKD1, CXCL10, SIRT1, SLC52A1, IL27, PTGS2, IL17D, F2RL1, ELANE, HMGB1, DOCK3, IBTK, MBL2, IL37, RPL22,
PTAFR, NFE2L2, MT-CO2, MED1, AHSA1, SERPINB6, SORBS1, CRK, PGLYRP4, IL22, MT-CO1, IRAK3, BRD4, HACD1, PYCARD, MAPK14, POLDIP2, DEFB4A, TLR2, AGRP, SPHK1

Gene set: Streptococcal Pneumonia
Link: https://www.disgenet.org/browser/0/1/0/C0155862
